Disease: brachydactyly type A4
Species: Homo sapiens
Database: Rat Genome Database disease ontology annotations
Description: A brachydactyly characterized by autosomal dominant inheritance of hypoplastic middle phalanges, brachymesophalangy affecting mainly the 2nd and 5th digits and congenital talipes calcaneovalgus.
Identifier: DOID:0110967
Synonyms: BDA4; brachymesophalangy 2 and 5; brachymesophalangy II and V; temtamy type brachydactyly
Parent terms: is a brachydactyly
Evidence codes: IAGP association of genotype and phenotype

Genes annotated directly (1):
- HOXD13 (homeobox D13): IAGP PMID:17236141
